# Fetal Alcohol Syndrome

Organism: Homo sapiens
Source: Harmonizome dataset DisGeNET Gene-Disease Associations
Set type: disease
Association: gene-disease associations curated from genetic association studies
Measurement: genetic association by data aggregation from genome-wide association and other genetic association studies

A fetal alcohol spectrum disorder that results in severe mental and physical defects which can develop in a child when the mother drinks alcohol during pregnancy. The presenting features include craniofacial dysmorphology (microcephaly, smooth philtrum, thin upper lip, small eye openings), pre- and postnatal growth deficiency, and central nervous system dysfunction. (Human Disease Ontology, DOID_0050665)

Genes (88):
TYMS PARP1 IL10 NLGN4X FLG AVP CCR5 FCGR2B TP53 FASLG CTNNBL1 RHOA PFAS BCL6 GABPA MEIS1 STAT3 ANK3 IL1B CNR1 GSK3B CASP9 REST ACTB BPIFA1
NOS1 L1CAM CASP3 SLC12A2 TCF7L2 VIP CYP2E1 PIK3CB IL6 RPS6KA1 PGF CTNNB1 BCL2 CXCL10 PDGFRA SHARPIN SRF TGFB1 SIRT1 MAPK14 GRAP2 RNF19A DTNBP1 PIK3CD FANCE
BCR TLR4 CXCR3 POLDIP2 CASP8 WIPF2 PIK3CG BDNF PTPN13 MECP2 AHSA1 HOXA9 AIMP2 SLITRK2 CNOT3 FAS COL11A2 CHL1 ADNP CFLAR POMC AKR1A1 PIK3CA OTX2 ADH1B
CD28 TNF MAPK1 SHH PLG CAT ITIH4 DAPK1 CRK ELOVL6 KMT2A ERCC6L IL1A

Link: https://www.disgenet.org/browser/0/1/0/C0015923
